Organism: Homo sapiens
Source: miEAA, miRPathDB Reactome mature

microRNAs (30):
hsa-miR-6839-3p, hsa-miR-6766-5p, hsa-miR-6822-3p, hsa-miR-6748-5p, hsa-miR-4758-5p, hsa-miR-363-5p, hsa-miR-3935, hsa-miR-98-5p, hsa-miR-4483, hsa-miR-138-5p, hsa-miR-1276, hsa-miR-34a-5p, hsa-miR-1293, hsa-miR-5693, hsa-miR-760, hsa-miR-296-3p, hsa-miR-31-5p, hsa-miR-4507, hsa-miR-8057, hsa-miR-6756-5p, hsa-miR-193b-3p, hsa-miR-629-5p, hsa-miR-4766-5p, hsa-miR-6745, hsa-miR-5004-3p,
hsa-miR-652-3p, hsa-miR-3940-5p, hsa-miR-216b-5p, hsa-miR-146a-3p, hsa-miR-6802-5p

microRNA set: Deposition of new CENPA-containing nucleosomes at the centromere
